# Influenza A virus infection

Organism: Homo sapiens
Source: Enrichr library DisGeNET
Set type: genes associated with a disease
Resource: https://www.disgenet.org

Genes (12):
IFITM3, MAVS, IFNA13, RIPK3, ROBO3, MBD2, RIGI, IFNA1, MUC1, KDM1A, PLAAT4, GBP5
